complex cortical dysplasia with other brain malformations 4
Mus musculus, Alliance of Genome Resources disease annotations

A complex cortical dysplasia with other brain malformations that has material basis in autosomal dominant inheritance of heterozygous mutation in the tubulin gamma 1 gene on chromosome 17q21.

Identifier: DOID:0090138
Synonyms: CDCBM4
Parent terms: is a autosomal dominant disease; is a complex cortical dysplasia with other brain malformations
Evidence codes: IEA electronic annotation; TAS traceable author statement

Associated genes (2):
- Tubg2 (tubulin, gamma 2): implicated via orthology, IEA based on TUB4 (Sce)
- Tubg1 (tubulin, gamma 1): implicated, TAS (Tubg1<tm2.1Ics>) PMID:36551904 | implicated via orthology, IEA based on TUB4 (Sce), TUBG1 (Hsa)
